# regulation of cytokinesis (GO:0032465)

Organism: Drosophila melanogaster
Source: FlyEnrichr library GO Biological Process 2018
Set type: genes annotated to a Gene Ontology biological process

Genes (10):
- aurA (aurora A)
- aurB (aurora B)
- Brca2 (BRCA2, DNA repair associated)
- CG17493 (uncharacterized protein)
- CG31802 (uncharacterized protein)
- cindr (CIN85 and CD2AP related)
- fbl (fumble)
- scra (scraps)
- sti (sticky)
- tum (tumbleweed)
